Organism: Homo sapiens
Source: Harmonizome dataset BioGPS Cell Line Gene Expression Profiles
Set type: cell line
Association: gene-cell line associations by differential expression of gene across cell lines
Measurement: gene expression by microarray

High expression (922):
FAAP100 THSD4 RPS16 CHD5 OXT CTBS DDX43 YBX2 ZNF343 SIGIRR PTPRS PTPRH ZNF408 ULBP1 DEPP1 KIF1A PAK4 ZFP36 PGGHG HSPG2 ATP8B3 GPR4 GJA8 PRICKLE3 CX3CL1
CBARP TNNI3 PSMC4 FRMD8 CCDC106 TBX1 CCNJL IGF2-AS DYRK1B SUPT5H VWA1 RYR1 CYB5R2 PLPPR3 ATF2 ABCG4 ALPG AKT2 PIAS3 HOXC11 KPNA5 ARRB1 TRIM21 MFGE8 FHL3
HDAC11 GPR137 PEX11B ZBTB22 TIMM50 UBOX5 DLG4 PAF1 DRC3 POU4F3 UPK1A CASR ECH1 ZNF365 HHIPL2 DLL3 EIF3K VAX2 HOXC13 FBL PPP1R2C NFKBIB DHX32 CDKN2AIP ATXN2L
OR1D2 AKIRIN1 ZNF143 ABCC1 WBP1L ITGB5 ACTN4 CSNK1A1 TM9SF4 INSL3 OCRL SREBF1 TOR4A GRK5 HOXC10 ZSWIM8 LMTK1 ASCC1 MAP3K10 CIB2 PLCE1 SPRY4 ALAS1 NR2F6 FCN3
PKD1 ZNF419 EVA1B GSN NABP2 FASN MPG PXN RAB11B LYPLA1 EPOR TAPBP ECD TACC2 RYK EEIG1 INO80B NFYA GPX4 SMPD2 KNOP1 PITPNC1 BCL10 CIB1 DECR2
SLC12A7 FKBP8 ETS2 ELOB TBC1D8 HMGB3 TSEN34 CALCOCO2 IER2 TNKS2 MRPS12 TAF10 ZDHHC7 SLC35F2 LRP5 RPF1 ROBO3 MEF2D PDGFB ZDHHC24 MID2 TBCB TSSC4 COQ10B PAX2
POLD4 NME4 GTF2A1 SLC4A7 LILRB5 QTGAL BET1L GJC2 TSPAN15 RAB6B TRPM8 BCAS4 SH3BP1 RAB3D LPAR3 PICK1 PADI2 MAPK11 PAK1 CBL TPPP3 ZNF264 FOXA2 CES1 TCF7L1
KCNQ1DN TUBB7P SLC7A10 UPK3B FCGRT STARD8 DRC8 ARFIP2 SOCS3 FZD9 NDUFA3 SCD YWHAE METRN TM4SF1 AKIP1 PBX2 SHB GDE1 DEAF1 ISOC2 PHC2 NPAS2 NUDT11 DNASE1L1
TMSB4Y AAGAB SMAD3 ACTR1A RNF146 ACE ZNHIT6 EPN1 ZNF331 YIPF6 STK16 OBP2A ABCB9 TP53I11 CDC42 SSX2IP GNG5 CNOT3 AAMDC FADS2 NRIP3 SAT1 VPS37B C3orf36 EMX1
DNMBP LMF1 MAP2K6 NUDT3 ERO1B EFCAB14 AHNAK SLC29A1 KLHL24 FEZ2 MAPK3 WWTR1 HOXB5 TMEM9B TGIF1 HMGB3P1 NOP10 PAOX ZBTB11 PDIA5 IFT140 KRR1 EIF5A2 OCLN ARF6
NRG2 TMEM135 FOXK2 MAP4K2 GATA4 PACS1 EPHB6 EPB41 SLC10A1 CTNNA2 GPR162 SNAPC2 SYT17 PRRX2 NTSR1 ZBTB7B SARS2 SIRT3 EPO PER1 GPX7 PRTN3 IQSEC2 KLHL36 HIVEP3
EYA2 HSD17B14 CAPN5 OASL FICD CNNM1 CAMK2B MXD1 AQP7 NOTCH4 PUS3 SLC13A2 MRPS10 NHERF2 HOXB6 COL18A1 UVRAG CFL1 TXNIP LOC254896 MLF1 DSTNP2 RSF1 TCF15 PIGO
NXN SEC14L1 AQP2 FAF2 IFNGR2 SEPTIN9 SHC1 FHL2 IL13RA1 ENPP1 GRHPR FUT7 MALL BRD2 SIGLEC1 PNPLA2 ATF7IP2 RERE IL3RA TRAPPC9 PERP MYL12B PFN1 FXR2 CLTA
RBMX2 CAT USPL1 DRAP1 ATG5 TRAF3IP2 KLHL27 ZNF550 PEX13 LGALS8 U2AF2 SERGEF LXN CCSER2 PIKFYVE BFAR MED23 HNRNPF SRPRA SYT1 A4GALT MOCS1 SEMA4G BATF3 NFATC1
ZNF646 CA4 GABBR2 CHRNB1 SERPING1 IL9R PTPN14 TMEM59L EGFL7 UCN CACNG4 DLK2 BARX1 PCDHGB5 CTRC SIX5 THSD7A MAP3K12 ZNF467 SYCP2 IZUMO4 TXNRD3 NME3 ZFPL1 ZNF263
ARHGAP35 SFTPC UBE2M YIF1A PRM2 POLDIP3 TMEM106B GRM1 MAPKAPK5-AS1 PLPPR2 PTPN21 CAPNS1 INS FBXW4 CIRSR RXRB PRPF40A S100A6 EML4 SIRT2 PPIE RAB5B RIN1 NECTIN2 FXR1
CDK19 FOS GYG1 ZNF787 GNE EOLA2 RAB6A RNF5 RRN3P1 MYBPC3 OGDH CYB5B KCNMA1 PYGB HOXB3 COPG1 C3orf18 LPCAT4 ABCA3 AMN CRIP1 F2RL1 CARS1 ST20 RGS11
SQOR BMERB1 SH3BGRL HLTF SLC35A2 PRRC1 AKAP17A SDHD SMURF1 POFUT2 RASA3 ROGDI SPINT2 CGREF1 MRPL17 TFG SIDT2 CNBP ST6GALNAC4 COX6B1 AURKAIP1 PPP1R2 UBTD1 MRGBP PIK3CB
B3GALT4 MUC3B CDK17 RPL27A LAGE3 TNFRSF1A ERCC1 FBXO2 AKAP12 MLXIPL RGS17 SAMD4B AQP6 ECEL1 ABCC6 GCNT2 SLC12A6 PYCARD HROB IFI6 SIX1 PIK3IP1 LTBP2 GLP1R TRH
FAM131A GATM NIPSNAP2 ZNF202 CTF1 BBC3 PTK7 RIGI DNAJC28 OCEL1 MARF1 TMEM51 GNA12 PLEKHA1 PRPF3 PHF1 ZNF195 COL8A2 BAZ2A BTG1 PHLDA1 LIN37 CD34 TUBGCP2 TBC1D15
CATSPERZ CLMN UTP11 VGLL4 PLD2 SF3B1 ACBD3 BPHL RELA AFAP1 BCL3 ZKSCAN1 MAPK8IP3 ANPEP MATCAP2 NFKBIL1 GML IFITM3 HP1BP3 PCGF1 VAMP2 ELK1 STN1 PTRH2 ARL2
CHMP2A TNFRSF4 TMEM41B EEF1A1 SCP2 ZNF580 GABRD ABCA7 TSC22D3 VASP HOXB9 KAT5 MARCHF5 ACADSB NINL ELOVL5 CLK3 ASPHD1 TIMM10B CLCN2 NEIL1 RBM8A SYNGR3 PHF21A NID1
ATOSB TFPT APOE NLGN3 RAP1B TUBD1 ANKHD1 NDE1 CDC42EP4 SEMA6C CNNM2 RARG DTNB PTGDS APC2 KCNQ4 LHPP C10orf88 MTMR11 THNSL2 SOX17 KCNQ2 CNTNAP3B ZNF133 FOSB
EFNB1 PSG11 BMP6 DUSP9 AGPAT4 GNG3 NFKBIE RBP4 SEPTIN4 SCNN1B IHH DNAJB5 SNAI1 MTFR1 MAPK8 INPP5B ABCA2 MIER2 HOXC6 SDHB PRR4 COX6A1 MUC6 CTNND1 TCF7L2
PTMS APP IFITM1 ITPRID2 PRKCG SRSF4 SC5D ZNF816 RUSC2 TNNT1 HSF2 CKM NDEL1 SLC25A22 LUZP1 ANGPTL4 DTX3 GPBP1L1 PDE6D SMARCAL1 RPS11 GSTT1 CORO1B ZNF84 TSPAN5
FKBP10 FKBP1B PAFAH1B2 SLC20A1 OSBP SPRY1 TRPC1 SMOX SLC17A5 SSH1 RNF25 MRPL49 SEZ6L2 RIPPLY3 EGR1 RNF19B TMEM134 TKFC GID8 JUNB UBE2G1 GBF1 HOXB2 ACBD4 RNF167
ING2 POLL SH3GLB1 SLC38A12 RWDD1 CHAC1 C11orf16 TAFAZZIN DCAF8 LPCAT3 MDFI PIM2 IRF2 TP53 TAF12 CUL5 IL17RB PLBD1 LDB1 FGF6 SUGCT CCKAR CXCR5 GID4 AGR2
PTP4A3 CTC1 MERTK PARM1 CD2 GOLPH3L CCL5 EML2 UTF1 ARPC3 CHRD TNS4 PTAFR EPN2 SMARCA1 ACTR2 RPS6KA3 SERF2 TP53BP2 ADGRB1 JUND FGF21 RGS2 SCAMP2 HLA-E
ASMTL NIPSNAP1 SLC16A5 COPS7B PSMD8 DENND5A MAP3K11 HSPA2 IFIT1 ISYNA1 ILK PLSCR3 SENP7 BCL7C ARMC7 GPATCH4 ATG4A RHOG TREX2 PRX HAB1 SBNO2 MMP25 PCDH12 YIPF1
RGL2 PRKD2 ASXL1 DNAJC16 SPATA31C2 CTSF ARHGEF5 ATN1 ADAM17 FAM89B KDM5C CNPY4 WDTC1 SPAG7 SCYL2 HMG20A APLP1 PITPNM1 MUC3A CTAGE9 CNPY3 PDE11A CLDN10 F7 SNX15
RPS6KB1 HDAC7 VPS35L ARIH1 NUCKS1 RASGRP2 PLAC8 RAB26 CEND1 PLCH2 SERPINA3 CLDN3 CA11 LYST LIPE TLE2 HSD17B12 ZNF14 HMGA1 TNFSF12 TOLLIP TLE5 ZNF358 MREG DLX4
PSMD10 SNX3 PRR13 PGAP2 RBM42 AP2B1 GSK3A RNH1 USF2 VAMP3 PLCXD1 SLC6A2 STAT3 ZNF444 KLHDC10 DPP3 SOCS1 PRAF2 MACF1 ASGR1 IPO7 GPRC5C ZNF215 CCS TRIM5
BHLHE40 AKAP10 EPS8L1 ITGA10 GNL1 DZIP3 DRG2 TRIM3 RPL38 WT1 OAT DESI2 SIAH2 NPPA CELF3 FBXW11 DERL2 VAMP4 LIPA GFOD3P STK11 MARCHF2 B3GALNT1 FBRS SPRY2
PNO1 CSNK1D ASCL3 CDK2AP2 DELE1 HCK COX15 H2BC6 CUL7 LIPT1 SLC30A5 PSAP NDUFS2 BANF1 FAM168A ZFAND3 PNRC1 CHCHD2 APLP2 MGAT3 MAP3K7 SLC35G2 HIP1 TSPYL2 HCFC1R1
RPLP2 PARL EPAS1 EIF3F F8 ACAP1 ITGA2 IFIT2 TRBC1 CDKN1C EFHD1 DENND1C CALML4 MAZ PAM16 HJURP RGS20 MICB TBP WDR33 DSCR4 STMN3 USP21 MYL12A ACHE
PTGES2 SLC50A1 WDR55 JPT2 WEE1 ARMC1 EML3 WT1-AS ZNF32 PARD6A LSM2 GAD1 SPATS2 CEACAM3 ZNF184 TSPAN13 MLST8 VIM CACNB3 ONECUT2 AP3S2 LILRB3 ALDOC SLC2A6 TEK
UXS1 SIPA1 CASZ1 PDE5A ZNF652 MSL2 BCAM SSPN PPP3R1 TM7SF2 CYP2F1 TCTN2 TRIM13 KCTD5 NCK1 MYO6 RNF38 CTNNBIP1 DDIT4 ALG12 RSRC2 RGS9

Low expression (617):
TTR, FTSJ3, FIRRM, ARGLU1, NCOA6, FBXO9, CFAP20, BECN1, RBM12, CSTF3, NCBP1, SARAF, PIK3C3, MED22, NKIRAS2, CDC16, FAM193A, VAPB, TUBG1, CUL4A, BAG5, REEP4, TFDP1, OXSM, CREB1,
BRCC3, CPSF6, PPP2R3C, ATP6V1B2, RPL27, DROSHA, LSM7, PSME3, BBS9, TAS2R16, RPL23, ERLIN2, POLA1, DUSP14, RCL1, TMEM168, MFAP3, SP2, NEK4, KCTD9, FKBP15, ZDHHC3, ZC3H4, DHFR, EWSR1,
DARS2, POP5, VAPA, KDSR, FNTA, PUM3, PCID2, NOL7, CDC45, GINS2, PPP4R1, RLBP1, NGLY1, CNOT7, MPRIP, IPO5, KIR2DL4, HNRNPM, PIGP, TEX10, TAF1C, SFPQ, SMAD2, DDX5, XPO6,
DGCR8, TEFM, PLGRKT, TRAF3, CSE1L, VDAC3, POLR3B, STK24, DDX19A, USP16, LCMT2, GUF1, MAEA, FERRY3, RAD51C, CDC6, GTF3C5, COQ4, ATP5F1A, MTDH, DNAJC7, BRCA1, KAT2A, TTI1, BCS1L,
JADE2, FASTKD1, MBD2, CTCF, FARSA, ATP13A1, CARS2, ELP1, NOL8, CRNKL1, TMF1, RANBP6, LEPROTL1, NAT1, CCT5, CCDC93, RBM5, PAIP1, PFKFB3, AARSD1, CCDC7, PCM1, GYS1, LAMA2, WBP11,
UBE2G2, TTF2, PUS7, GGNBP2, NXF1, ECPAS, PTPN1, TRIM33, RMI1, COA3, ACTR10, SUB1, SCRIB, NUP155, STX18, TRIP13, ZFYVE26, PLPBP, FASTKD3, GOLGA7, SNRK, MAPK1IP1L, PSMA7, ZNHIT3, FHIT,
TMEM208, OXCT1, BCL2L14, CASC3, GRAMD4, PGLYRP4, STAG1, YLPM1, WASHC5, BICD2, MAT2A, TFRC, ACSM5, LSM1, MAN1A2, ADSS2, BTAF1, ADAT1, BMAL1, TSLIG3A, ANAPC2, SKA1, DDX52, SLBP, SMARCA4,
UBE2B, RAB5IF, ING3, PCDHA5, PSMC6, EIF5, ZNF189, PCF11, HSP90AA1, MACIR, CUL1, TMEM177, HERC1, LOC100129361, SLTM, NAXD, DAZAP1, LYRM1, RPN2, IFT56, MAPK10, SRD5A1, CRB1, ISCA1, PLA2G15,
ASNSD1, GPRC5D, VRK1, ATP6V0B, FOXM1, NXPH3, TM9SF2, MAK16, TMEM40, ABCC2, TRMT1L, C2CD5, PPP3CA, SNX6, AP5M1, CD3G, APPL1, NARS1, ASH2L, PHKB, ALG5, AAR2, PPP2R2A, ARHGEF7, TRIM32,
TUBGCP3, CSNK2A2, APPBP2, ITIH3, FBXW2, PALB2, ELAVL4, RALGAPB, URM1, UBE3C, DCTN6, RETREG3, CWC25, NOL9, CDC27, SATB1, MAPRE1, MYF6, PSMD11, RAP1GDS1, RFC1, CLN8, SLC22A5, AFF1, PTCD3,
DGCR2, FKBP3, HBB, NUP133, PHLPP2, UTP14C, RAD51AP1, SFT2D2, RAE1, RDH5, RAB25, ME2, SETD2, CENPQ, WDCP, RMDN3, SELP, RFC5, RFC2, SUZ12, KCNJ2, TLR6, CIRBP, NDUFB3, DDX42,
SACM1L, STARD7, LARS2, TOMM34, NDUFB2, CPA3, PBK, TXN, CAV3, SAMD4A, NCAPG, TEX261, IPO4, ERCC3, FEV, SRSF3, PSMC5, LOC100286895, ZNF271P, MYCBP2, HNRNPD, XPO4, MEGF6, NTSR2, C14orf132,
EXOSC10, ACTN3, ASAH1, PLAA, ICE1, MEX3C, PPIF, TBC1D31, AGL, ZBTB35, TMEM14B, NEO1, SRSF6, SLC25A42, OR12D3, ATP6V0A1, SEC24B, ZBED8, ZZZ3, DYNC1LI1, MRM3, WDR18, TXNL1, PYROXD1, PAICS,
RPS6, SEPHS1, COG4, WDR7, GRSF1, SRSF1, WDR3, AATF, MED31, LONP1, TARDBP, KRT9, OSBPL3, PCDHB11, PPP1R14D, NMT1, TASOR2, CENPM, ADGRE3, MICU2, ADA2, MAP4K5, GTF2A2, CEP76, VPS4B,
LASP1, MCM4, BLCAP, OR6A2, ITGB1BP1, SLC39A8, SMARCA2, NUDT4, ATP2B1, FEM1C, DRP2, PIGN, TRMT61B, DIO3, SIKE1, GTF2H1, GJB4, TYK2, GATAD2A, KPNA2, RABGGTA, GEMIN7, DPP6, TTTY15, KLHL20,
RABGGTB, RPS27L, KIF20B, RPL17, INTS9, SEC61B, SRSF7, CAMSAP1, UBAC1, ZC3H7A, CEMIP2, SMARCE1, SMC2, VPS13B, TRIP6, GOLPH3, NLE1, RRAGA, UCHL3, TRMT1, NAA16, H3C6, KRT2, CRYBG3, RFC3,
MCM6, SON, PLIN1, ADPGK, GUSB, PCNA, BRD7, FUBP3, CENPN, LAMB1, CHERP, REG1B, BSN, BRD1, PAPOLA, LY6G5C, FECH, PLEKHA5, SLC30A3, RPL19, DUT, OSGEP, EPM2AIP1, USP10, DHX58,
DONSON, SLC25A46, CYP2J2, CNP, SECISBP2, ERCC8, CD33, FASTKD2, TMX1, TM4SF4, CHP2, NPY6RP, MAOB, MCM10, PSMD7, NOL11, BRIX1, MCM5, FAM90A1, LRCH3, CSK, MYBPH, HTR1A, PSMD6, TOR1A,
KLC1, RAB1A, IFRD2, NOP14, ERI2, MED24, ELF2, GMEB2, NUP62, SEMA6D, DOCK9, ANGEL2, EDEM3, CAMK1D, SHH, PSMB3, UTP6, NDUFA8, SLF2, MGRN1, PAXBP1, COBLL1, MEIS2, TAAR5, ABCE1,
ZMIZ1, CKAP2, OARD1, RAB40AL, KCTD7, ARPC5L, SMG8, RNF170, H4C5, TPP2, ZBTB44, UBA6, BAMBI, NOS1, BEST2, GPA33, FOXN3, CCDC47, CLASP2, GRM6, C1orf105, LSM6, ZBTB32, H4C3, BIN3,
CHODL, CDK12, ALCAM, COASY, NSF, DHX15, IER3IP1, TNFSF8, OR2S2, PPM1A, CALM2, BRD3, RWDD3, FMO2, RRP15, MTHFD1, ATP5PB, LPCAT1, NAT10, GLE1, IKBKE, ABHD5, E2F8, OR2J3, FEN1,
UAP1L1, CENPU, SLC2A8, FAM86B1, PDSS1, ZHX2, HNRNPA2B1, SF3B3, PLEKHM1, IP6K2, RTCA, DERA, SNIP1, TOP2B, SYNCRIP, PKD2, CHAF1B, ASF1B, AGTPBP1, SMCHD1, TMEM243, ZNF512B, TMEM33, CCNE1, CDK5RAP1,
TUBA4A, GLRB, XPO1, SHCBP1, ABITRAM, ZWINT, TMEM165, CLEC3B, PDCD6IP, PXMP2, ILKAP, MRPL33, ACTR5, USP9X, NAMPT, DPP8, EMC3, SCNN1D, NUP188, CINP, PHLDA3, ZC3H14, SCRN3, FBXO3, MAVS,
LILRA6, MLH1, GPR157, ABL2, RPL9, LIPC, PPP2CB, UBE3A, STS, UBR7, QDPR, FHIP2B, PPP1R7, TCTA, ST7, TBC1D4, KATNB1, PGRMC2, GPAA1, AK4, DET1, HMGN2, PPP4R2, DNAAF2, SLC30A9,
ATP7A, NEK11, H2AZ1, THAP1, UBA7, UPF3A, UBP1, N4BP1, IL19, MCM3, SNRPD3, TOP2A, SMAD4, KLF2, DDX39A, MEF2A, FKTN

Set: PANC1
